Organism: Homo sapiens
Source: CellMarker 2.0
Tissue: Adipose tissue
Condition: normal

Marker genes (11):
- ABCG2 (ATP binding cassette subfamily G member 2 (JR blood group)): experiment (PMID 22199247)
- CD34 (CD34 molecule): experiment (PMID 22199247, 27859461, 28234837)
- CD44 (CD44 molecule (IN blood group)): experiment (PMID 18295879, 22940220)
- CKAP4 (cytoskeleton associated protein 4): experiment (PMID 22199247)
- ENG (endoglin): experiment (PMID 27859461, 28234837)
- FABP4 (fatty acid binding protein 4): experiment (PMID 30639037)
- ITGB1 (integrin subunit beta 1): reported as CD29; experiment (PMID 18295879, 28234837)
- NT5E (5'-nucleotidase ecto): reported as CD73; experiment (PMID 22940220, 27859461, 28234837)
- PECAM1 (platelet and endothelial cell adhesion molecule 1): reported as CD31; experiment (PMID 27859461)
- PTPRC (protein tyrosine phosphatase receptor type C): reported as CD45; experiment (PMID 27859461)
- THY1 (Thy-1 cell surface antigen): reported as CD90; experiment (PMID 22199247, 22940220, 27859461, 28234837)

Cell type: Stem cell, Adipose tissue
Cell Ontology: CL:0000034
Papers: Polyethyleneimine-mediated gene delivery into human adipose derived stem cells. Biomaterials 2008 (PMID 18295879) | Characterization of ocular surface epithelial and progenitor cell markers in human adipose stromal cells derived from lipoaspirates. Investigative ophthalmology & visual science 2011 (PMID 22199247) | The isolation and differentiation of human adipose-derived stem cells using membrane filtration. Biomaterials 2012 (PMID 22940220) | Gene expression profiles of human subcutaneous and visceral adipose-derived stem cells. Cell biochemistry and function 2016 (PMID 27859461) | The Effect of Antiseptics on Adipose-Derived Stem Cells. Plastic and reconstructive surgery 2017 (PMID 28234837) | Patient adipose stem cell-derived adipocytes reveal genetic variation that predicts anti-diabetic drug response. Cell stem cell 2019 (PMID 30639037)
